ECM1
Homo sapiens, Enrichr library BioPlex 2017

Set type: proteins that physically interact with the named protein or belong to its complex
Resource: http://bioplex.hms.harvard.edu/

Genes (21):
- CA8 (carbonic anhydrase 8 (inactive))
- CCDC51 (coiled-coil domain containing 51)
- CFAP298 (cilia and flagella associated protein 298)
- CFI (complement factor I)
- COX20 (cytochrome c oxidase assembly factor COX20)
- CUL1 (cullin 1)
- DPPA4 (developmental pluripotency associated 4)
- FRMD1 (FERM domain containing 1)
- FTH1 (ferritin heavy chain 1)
- GLYR1 (glyoxylate reductase 1 homolog)
- GMCL1 (germ cell-less 1, spermatogenesis associated)
- MCL1 (MCL1 apoptosis regulator, BCL2 family member)
- MMRN1 (multimerin 1)
- NPPA (natriuretic peptide A)
- NSG2 (neuronal vesicle trafficking associated 2)
- PI4KA (phosphatidylinositol 4-kinase alpha)
- PLCZ1 (phospholipase C zeta 1)
- RBFOX1 (RNA binding fox-1 homolog 1)
- TBC1D22B (TBC1 domain family member 22B)
- ZIC1 (Zic family zinc finger 1)
- ZSCAN12 (zinc finger and SCAN domain containing 12)
